Gene set: Amitriptyline
Species: Homo sapiens
Database: Enrichr library MAGMA Drugs and Diseases
Set type: genes mapped to variants associated with a trait
Resource: https://github.com/nybell/drugsets/tree/main/DATA/GENESETS

Genes (45):
HTR1B KCNQ2 HTR1D DRD1 CYP3A4 CYP1A2 ADA ADRA1B HTR6 SLC6A2 HTR1A HRH4 NTRK1 ADRA1D HRH2 OPRD1 CHRM3 CHRM4 ADRB1 CYP2D6 ADRA1A HTR2C SIGMAR1 ADRB2 KCNA1
PLA2G1B OPRM1 SLC6A4 HTR7 ADRA2A HTR2A KCNQ3 NTRK2 CYP2C9 OPRK1 CHRM1 CHRM5 PRL KCND3 IFNG ADRB3 CHRM2 KCND2 ABCB1 HRH1
